Organism: Homo sapiens
Source: miEAA, GO Annotations indirect mature

microRNAs (53):
hsa-miR-1237-5p, hsa-miR-4723-5p, hsa-miR-3196, hsa-miR-6870-5p, hsa-miR-324-5p, hsa-miR-4488, hsa-miR-6781-5p, hsa-miR-5090, hsa-miR-5693, hsa-miR-6816-5p, hsa-miR-4436b-3p, hsa-miR-1247-3p, hsa-miR-675-3p, hsa-miR-4632-5p, hsa-miR-128-1-5p, hsa-miR-6879-5p, hsa-miR-129-5p, hsa-miR-4307, hsa-miR-6775-5p, hsa-miR-6784-5p, hsa-miR-34c-5p, hsa-miR-6785-5p, hsa-miR-34a-5p, hsa-miR-6787-5p, hsa-miR-128-2-5p,
hsa-miR-8068, hsa-miR-449b-5p, hsa-miR-4467, hsa-miR-3180-3p, hsa-miR-6883-5p, hsa-miR-335-5p, hsa-miR-3149, hsa-miR-297, hsa-miR-183-5p, hsa-miR-6805-5p, hsa-miR-6825-5p, hsa-miR-5698, hsa-miR-449a, hsa-miR-1908-5p, hsa-miR-2277-5p, hsa-miR-744-5p, hsa-miR-4728-5p, hsa-miR-6794-5p, hsa-miR-567, hsa-miR-4697-5p, hsa-miR-149-3p, hsa-miR-6735-5p, hsa-miR-7843-5p, hsa-miR-7111-5p, hsa-miR-663a,
hsa-miR-3616-3p, hsa-miR-3180, hsa-miR-4716-3p

microRNA set: negative regulation of synapse maturation (GO:2000297)
